# cellular protein localization (GO:0034613)

Organism: Drosophila melanogaster
Source: FlyEnrichr library GO Biological Process 2018
Set type: genes annotated to a Gene Ontology biological process

Genes (140):
- didum (dilute class unconventional myosin)
- Rab9Db (Rab at 9Db)
- RIC-3 (RIC3 acetylcholine receptor chaperone)
- CG11975 (uncharacterized protein)
- Osbp (Oxysterol binding protein)
- Syx4 (Syntaxin 4)
- CG9308 (uncharacterized protein)
- Lis-1 (Lissencephaly-1)
- RhoGAP92B (Rho GTPase activating protein at 92B)
- Rab19 (Rab19)
- Lst8 (Lst8)
- Ack (Activated Cdc42 kinase)
- Syx8 (Syntaxin 8)
- PIG-U (Phosphatidylinositol glycan anchor biosynthesis class U)
- Rab21 (Rab21)
- Rho1 (Rho1)
- Syx7 (Syntaxin 7)
- CG17819 (uncharacterized protein)
- Rab3 (Rab3)
- Sec24CD (Secretory 24CD)
- pnut (peanut)
- Rich (RIC1 homolog)
- Rab2 (Rab2)
- tbc (trabuco)
- Dlish (Dachs ligand with SH3s)
- Syx17 (Syntaxin 17)
- TM9SF2 (Transmembrane 9 superfamily protein member 2)
- Vps29 (Vacuolar protein sorting 29)
- RabX1 (RabX1)
- Rab11 (Rab11)
- Rab35 (Rab35)
- TBC1D5 (TBC1 domain family member 5)
- g (garnet)
- CG42795 (uncharacterized protein)
- sws (swiss cheese)
- Sara (Smad anchor for receptor activation)
- Atg9 (Autophagy-related 9)
- Ran (Ran)
- CG12241 (uncharacterized protein)
- Tbc1d15-17 (TBC1 domain family member 15/17)
- Arf1 (ADP ribosylation factor 1)
- Arfrp1 (ADP-ribosylation factor related protein 1)
- Syx1A (Syntaxin 1A)
- Atg13 (Autophagy-related 13)
- CHOp24 (CHOp24)
- Pi4KIIalpha (Phosphatidylinositol 4-kinase II alpha)
- Arl6 (ADP ribosylation factor-like 6)
- GAPsec (GTPase activating protein, SECIS-dependent read-through)
- kug (kugelei)
- rictor (rapamycin-insensitive companion of Tor)
- Rab26 (Rab26)
- Rab18 (Rab18)
- CG4789 (uncharacterized protein)
- Cip4 (Cdc42-interacting protein 4)
- Atg18b (Autophagy-related 18b)
- tum (tumbleweed)
- Arl4 (ADP ribosylation factor-like 4)
- Syx6 (Syntaxin 6)
- dnd (dead end)
- CG8841 (uncharacterized protein)
- p24-2 (p24-related-2)
- Rab14 (Rab14)
- CG1695 (uncharacterized protein)
- dachs (dachs)
- polo (polo)
- Syx16 (Syntaxin 16)
- Pten (Phosphatase and tensin homolog)
- PICK1 (Protein interacting with C kinase 1)
- Arl1 (ADP ribosylation factor-like 1)
- Arl5 (ADP-ribosylation factor-like 5)
- RabX5 (RabX5)
- Gas8 (Growth arrest specific protein 8)
- eca (eclair)
- Arf6 (ADP ribosylation factor 6)
- alphaCOP (Coat Protein (coatomer) alpha)
- wls (wntless)
- Rab39 (Rab39)
- CG4041 (uncharacterized protein)
- Rab23 (Rab23)
- Lamtor2 (Late endosomal/lysosomal adaptor, MAPK and MTOR activator 2)
- ninaG (ninaG)
- Atg18a (Autophagy-related 18a)
- Sec31 (Secretory 31)
- X11L (X11L)
- spn-F (spn-F)
- CG31787 (uncharacterized protein)
- Myo10A (Myosin 10A)
- Dhc64C (Dynein heavy chain 64C)
- Rab9E (Rab at 9E)
- plx (pollux)
- WASp (WASp)
- TM9SF4 (Transmembrane 9 superfamily protein member 4)
- sktl (skittles)
- Rab40 (Rab40)
- Evi5 (Ecotropic viral integration site 5)
- GAPcenA (GTPase activating protein and centrosome-associated)
- Tbc1d22 (TBC1 domain family member 22)
- Rab10 (Rab10)
- CG4074 (uncharacterized protein)
- p24-1 (p24-related-1)
- bai (baiser)
- Rab1 (Rab1)
- TBC1D16 (TBC1 domain family member 16)
- Rab8 (Rab8)
- DCTN1-p150 (Dynactin 1, p150 subunit)
- ninaC (neither inactivation nor afterpotential C)
- Shroom
- Rab9D (Rab at 9D)
- Vps26 (Vacuolar protein sorting 26)
- PIG-K (Phosphatidylinositol glycan anchor biosynthesis class K)
- beta'COP (Coat Protein (coatomer) beta')
- Sec23 (Secretory 23)
- loj (logjam)
- Rab9Fb (Rab at 9Fb)
- Rab9 (Rab9)
- CG5916 (uncharacterized protein)
- wkd (whacked)
- RabX4 (RabX4)
- Snx17 (Sorting nexin 17)
- X11Lbeta (X11Lbeta)
- ds (dachsous)
- TM9SF3 (Transmembrane 9 superfamily protein member 3)
- Rab9Fa (Rab at 9Fa)
- opm (opossum)
- Syx13 (Syntaxin 13)
- Sar1 (Secretion-associated Ras-related 1)
- Arpc1 (Actin-related protein 2/3 complex, subunit 1)
- Syx5 (Syntaxin 5)
- Lamtor3 (Late endosomal/lysosomal adaptor, MAPK and MTOR activator 3)
- RabX6 (RabX6)
- Arf4 (ADP ribosylation factor 4)
- Snx27 (Sorting nexin 27)
- Nup44A (Nucleoporin at 44A)
- CG8155 (uncharacterized protein)
- CG15399 (uncharacterized protein)
- gammaSnap2 (gamma Soluble NSF attachment protein 2)
- Rab30 (Rab30)
- Rab32 (Rab32)
- RabX2 (RabX2)
- Rab27 (Rab27)
